Organism: Aspergillus nidulans FGSC A4
Source: Gene Ontology annotations
Aspect: molecular function
Evidence codes: IEA electronic annotation

Genes annotated directly (1):
- gpi14: enables, IEA

GO term: GPI mannosyltransferase activity
Catalysis of the transfer of an alpha-D-mannosyl residue from dolichol-P-mannose to GlcN-acyl-PI bearing 0-3 mannoses during formation of the GPI precursor.
Identifier: GO:0004376
Synonyms: glycolipid mannosyl transferase activity
Parent terms: is a mannosyltransferase activity
